# type 1 parathyroid hormone receptor binding

Organism: Bos taurus
Source: Gene Ontology annotations
Aspect: molecular function
Evidence codes: IEA electronic annotation

Binding to a type 1 parathyroid hormone receptor.

Genes annotated directly (1):
- PTH (parathyroid hormone): enables, IEA

Identifier: GO:0031857
Parent terms: is a parathyroid hormone receptor binding
